Organism: Homo sapiens
Source: SMPDB, Enrichment Map gene sets

Genes (25):
PLD2 PISD LYPLA1 CDIPT PLA2G2D CHKA PEMT PGS1 PTPMT1 GPAM DGKA CRLS1 PLA2G15 GPD2 PTDSS2 CHAT AGPAT1 GPD1 PCYT1A CDS1 PLPP1 PLA2G4B PHOSPHO1 PTDSS1 GDE1

Pathway: Phospholipid Biosynthesis
Identifier: SMP0000025
